# PRDM10 human tf ARCHS4 coexpression

Organism: Homo sapiens
Source: Enrichr library ARCHS4 TFs Coexp
Set type: genes whose expression correlates most with the named gene across public RNA-seq samples
Resource: http://amp.pharm.mssm.edu/archs4

Genes (299):
OOSP1, CD79B, ACCSL, DNMT1, CCDC196, SMKR1, BPIFA3, USP2, AC130709.1, SPATA31E1, TSSK1B, TDRD1, ARHGAP25, ALMS1, AC010900.2, TUBB8, ZAR1L, ADAR, SPATA31C2, KCNK9, AL049758.2, ACKR5, TTLL4, RNF38, POLR2M,
SPATA31F1, TNP1, TUBB8P7, GOLGA6L7, FAM13A, WEE2, NCAPD2P1, RP11-384K6.6, TAF4, ESRP1, UTP14C, RNF17, SPEM2, C11orf40, DRC9, AC007041.2, TRIM42, TUBB7P, KPNA7, EBLN1, C21orf140, SPZ1, TDG, CCDC188, GTF2IP12,
ZP2, TRGV10, PROSER1, NLRP8, AURKA, LMO7DN, FBXL6, PTCHD3, PRM2, CTDSPL2, TCL1A, SVOPL, VN1R32P, SYNE2, RP11-1379J22.7, HOMER2P1, CCNB3, NT5C1B, KHDC3L, EP300, DPF2, ARB2BP, DLGAP5, RP11-24M17.5, ACTRT2,
NLRP9, NLRP5, TRGC2, AL358852.1, PIAS1, TXNDC2, EIF4ENIF1, CST13P, GOLGA6B, IZUMO1, ILF2P1, DDX5, GTF2IP20, ERP27, EZHIP, ASTL, RP11-266L9.3, VPS54, SPDYC, AMBRA1, ACBD4, TCF20, FNDC8, PRNT, UNC13C,
DNTT, MS4A14, GTF2A1L, NLRP13, JARID2, DMRTB1, SAXO1, PELI1, FASTKD4, CKAP5, PABPN1L, FSCB, ZHX3, TSSK2, ZNF215, RP11-723O4.6, IGSF10, BTG4, EXOSC10, PRKCH, AP1B1P1, GOLGA6L22, MIA-RAB4B, F8A3, PHF8,
OOSP2, RP11-578F21.4, H1-1, TRIM77, GDF9, ZP3, BMP6, GOLGA6C, ZNF507, ATG12, UBE2U, SPATC1, ACSBG2, SRP54-AS1, TUBB8P6, CCDC142, NLRP2, CFAP58, OTULIN, TRBV28, RP11-613H2.1, TENT4A, TICRR, FUNDC2P2, GIGYF2,
PADI6, DCAF1, TBATA, GOLGA8F, DARS2, ZC3H7A, MTMR3, DPPA3, SPATA3, ZP1, TUBB8P10, ACTL8, UNKL, GOLGA6L2, RP11-483E23.2, C16orf82, FANCF, PNLDC1, ADA2, SPPL2C, ODF1, CIMAP1D, U51561.1, C3orf22, REC114,
RP11-402G3.5, AL121578.7, ZNF840P, CBLB, ARMC1, BEST4, SPMIP11, RP11-249L12.1, NLRP4, SPATA31A1, GARIN1B, PPP4R3A, FAM187B, DRICH1, ZDHHC19, PPP1R2C, RP11-566K19.5, GARIN3, H1-7, TEX44, TLE6, HOMER2P2, SPEM1, ZP4, SOHLH2,
TMEM256P2, OR11K1P, GEMIN5, MICAL2, WDR64, UBQLN3, GARIN5B, FANCM, ASMT, ANO9, GOLGA6L10, TUBB8B, RP11-104H15.12, TUBBP5, SIN3A, TUBB8P9, OTX2, TTLL8, NDRG3, DNAJB8, HSP90AB4P, NPM2, ZIM2, RP11-457D20.2, QRICH1,
CNOT6, SRRM5, TET3, C20orf141, MRPL35P2, SLAMF6, PPRC1, USP35, TMEM131L, ATOH7, TBC1D3G, AKIP1, AKAP1, NLRP11, TSSK6, CPAP, TRGC1, POLR3GL, TPRXL, ZAR1, HNRNPA1P8, YIPF6, ESCO2, PLAGL2, KIF2B,
TECTA, SLC38A8, C10orf62, UBE2Q2, FAM220A, H1-8, GLT8D2, NSUN4, SPDL1, OOEP, TTLL2, SMCP, CH507-42P11.2, IPO8, PAXIP1, SH2D4A, GNA14, ATM, FRG2C, TPRG1, KDM1B, EIF4E1B, UBE2J1, ADAD1, SOX30,
GAB2, BMP15, GPR39, TBC1D28, MKRN6P, GARIN6, TIAM1, CCDC185, BCL2L10, RP1-253B10.1, ZNF155, FRG1FP, SUPT20HL2, RP5-860F19.8, LSG1, USP3, LRRC37A12P, PRR30, DPPA5, RP3-468K18.5, SPATA31D5P, TUBB8P8, FAM153A, ZNF407
